Organism: Homo sapiens
Source: ChEA3 tissue library, muscle
Content: genes co-expressed with the factor in samples of this tissue

Co-expressed genes (300):
MAF1, ZNF358, FASTK, CPTP, MOB2, DEXI, DVL1, MACROD1, MRPS24, MAP3K10, NUDT8, ATP5F1D, NR1H2, AURKAIP1, FAM50B, SCN1B, CUEDC1, FAM89B, MRPL38, SH2B2, FXYD1, GAMT, RPP25L, SPSB3, NLRX1,
COX6A2, ACADS, ZNF784, BORCS6, C16orf86, KEAP1, RSAD1, LSM10, ZNF511, MYPOP, ATG4D, FOXO4, UBL7, FBXW5, MAP2K7, DECR2, BCL7B, PEX5, UBL4A, DHPS, RILP, THAP7, PRSS56, ST3GAL3, LMO1,
USF2, ZNF865, TMEM143, ENDOG, SLC2A4RG, IMPA2, TBC1D17, LRRC20, GTPBP6, MESP1, CHMP6, PLPP7, PWWP2B, CTDNEP1, UBXN1, CACNG6, DMTN, ARAF, ANKRD35, VPS4A, UCK1, UBAC1, SHARPIN, ASB10, TESK1,
TMEM11, HSF1, ALKBH7, RAMP1, MAP2K2, ZNF579, D2HGDH, FUZ, LIN7B, PRICKLE3, TBX1, DBNDD2, SURF1, DUSP26, BTBD6, HDAC11, PAM16, ARL2, SIRT3, C19orf47, SLC25A11, LRRC14B, MRPL34, NOL3, SNRNP25,
ORAI1, BAG1, CRAT, CBX7, PTGES2, ECSIT, ESRRA, TUSC2, SHISA4, TMEM52, PPP1R1A, SSU72, TMEM203, MDH2, PLCD3, CUEDC2, NDUFB10, UBALD2, SMDT1, HCFC1R1, CHCHD10, DUSP13B, NPEPL1, ASB12, DNASE1L1,
JSRP1, PPM1J, HOXC9, KCTD2, PGP, RXRA, IFRD2, DBNDD1, HEXD, SPATA2, POLR2J, CLYBL, STK25, CISD3, NDUFS8, TCF15, NEURL1, LDHD, NKAIN1, C3orf18, FHOD1, QDPR, MTLN, ARX, FBXW4,
TACO1, PREB, FBXO6, POLR3GL, CFAP46, EMC6, METTL25B, MAPK12, NDUFB7, THAP11, CNKSR1, C6orf136, RTN2, NDUFS3, LBX1, PDE4A, S100A1, ECHS1, SPR, PERM1, HEXIM2, MARCHF2, MECR, CYC1, TLE5,
DYNLL2, AIMP2, PGAM2, CCDC28B, STBD1, IPO13, RNF10, PROB1, NRL, TMEM150A, SLC41A3, SAMM50, TECR, PSMF1, CIMAP1D, COQ9, KBTBD13, DYRK1B, STARD10, TCAP, MRPL16, FRS3, CARM1, ILRUN, NT5M,
ASB13, BABAM1, KCNJ12, PHYH, FITM1, NDUFV1, ADSS1, ABHD14A, THEM6, LYRM9, EEFSEC, PLAAT1, CKM, ACADVL, SNAPIN, DHRS4, MRPL41, COX4I2, TMOD4, PDK2, SDR39U1, EIF3G, HSD17B8, PMVK, HOXC10,
PRADC1, DHRS7C, TAFAZZIN, REXO4, TNNC2, EXOC3, LTAP1, MCRIP2, TXN2, WDTC1, WDR62, RNF220, HIBADH, ZNF672, MIF4GD, PEBP4, MRPS18B, NATD1, ECH1, PPP1R3F, TMEM205, ZNF76, CACNG1, RGMA, MAP2K3,
CHCHD4, OR7E47P, XTBD1, NDUFB11, TRIM50, GOT2, POLL, MYADML2, KLHL38, HAGH, HADH, DUSP29, CLTB, UCKL1, DGCR6L, EIF4EBP3, TWF2, TSR3, SIRT4, CA4, TADA2B, KCNA7, RP11-178C3.1, MB, PRPH2,
NDUFS2, FHL3, FAM220A, MICOS13, C11orf71, GPT, EEF1A2, PMF1, TOM1, ANKRD23, CCDC106, UBE2D4, TLE2, DENND4B, AVPR2, AKT1S1, SYNPO, TUBA8, TEF, TMEM201, STK11, ACHE, CHRNA10, NMNAT3, TOLLIP

Transcription factor: ZNF524 (zinc finger protein 524)
